Granulocyte- macrophage progenitor cell, Lung
Mus musculus, CellMarker 2.0

Papers: Airway G-CSF identifies neutrophilic inflammation and contributes to asthma progression. The European respiratory journal 2019 (PMID 31744834)
Tissue: Lung
Condition: normal

Marker genes (2):
- Cd34 (CD34 antigen): experiment (PMID 31744834)
- Kit (Kit proto-oncogene receptor tyrosine kinase): experiment (PMID 31744834)
